Organism: Mus musculus
Source: Alliance of Genome Resources disease annotations
Evidence codes: IEA electronic annotation

Associated genes (1):
- Flna (filamin, alpha): implicated via orthology, IEA based on FLNA (Hsa)

Further genes annotated to more specific terms (2):
Map3k7, Sh3pxd2b

Disease: otopalatodigital syndrome spectrum disorder
A bone development disease characterized by typical facial anomalies and a generalized bone dysplasia with osteodysplastic changes with skeletal dysplasia developing as varying combinations and degrees of undertubulation of the long bones, cortical irregularity and campomelia. Most but not all subtypes are associated with mutations in FLNA on chromosome Xq28.
Identifier: DOID:0111782
Synonyms: fronto-otopalatodigital osteodysplasia; OPD spectrum disorder; OPSD; otopalatodigital spectrum disorder; OTOPALATODIGITAL SYNDROME
Parent terms: is a osteochondrodysplasia; is a Congenital Hand Deformities; is a Craniofacial Abnormalities
Child terms with annotated genes: otopalatodigital syndrome type 1 (1); otopalatodigital syndrome type 2 (1); frontometaphyseal dysplasia (2); Melnick-Needles syndrome (1); Frank-Ter Haar syndrome (1)
